# long QT syndrome 2

Organism: Xenopus tropicalis
Source: Alliance of Genome Resources disease annotations
Evidence codes: IEA electronic annotation

A long QT syndrome that has material basis in dominant inheritance of mutation in the KCNH2 gene on chromosome 7q36.1.

Associated genes (3):
- alg10 (ALG10, alpha-1,2-glucosyltransferase): implicated via orthology, IEA based on ALG10B (Hsa)
- kcnh2 (potassium channel, voltage gated eag related subfamily H, member 2): implicated via orthology, IEA based on KCNH2 (Hsa)
- kcnh6 (potassium channel, voltage gated eag related subfamily H, member 6): implicated via orthology, IEA based on kcnh6a (Dre)

Identifier: DOID:0110645
Synonyms: KCNH2-RELATED LONG QT SYNDROME; LONG QT SYNDROME, BRADYCARDIA-INDUCED; LQT2
Parent terms: is a autosomal dominant disease; is a digenic disease; is a long QT syndrome
